positive regulation of histone deacetylase activity (GO:1901727)
Mus musculus, miEAA, GO Annotations indirect mature

microRNAs (23):
- mmu-miR-106a-5p
- mmu-miR-93-5p
- mmu-miR-539-3p
- mmu-miR-20a-5p
- mmu-miR-15a-5p
- mmu-miR-340-5p
- mmu-miR-466f-3p
- mmu-miR-499-5p
- mmu-miR-362-3p
- mmu-miR-126a-3p
- mmu-miR-29b-3p
- mmu-miR-17-5p
- mmu-miR-146a-5p
- mmu-miR-381-3p
- mmu-miR-495-3p
- mmu-miR-20b-5p
- mmu-miR-329-3p
- mmu-miR-150-5p
- mmu-miR-1192
- mmu-miR-17-3p
- mmu-miR-34b-5p
- mmu-miR-16-5p
- mmu-miR-466i-3p
